PPAR signaling pathway
Mus musculus, miEAA, KEGG mature

microRNAs (117):
mmu-let-7e-5p, mmu-miR-105, mmu-miR-10a-5p, mmu-miR-10b-5p, mmu-miR-1187, mmu-miR-1195, mmu-miR-1199-5p, mmu-miR-124-3p, mmu-miR-124-5p, mmu-miR-129-5p, mmu-miR-135a-5p, mmu-miR-135b-5p, mmu-miR-142a-3p, mmu-miR-146a-5p, mmu-miR-149-5p, mmu-miR-151-5p, mmu-miR-155-5p, mmu-miR-15a-5p, mmu-miR-17-5p, mmu-miR-181a-5p, mmu-miR-1894-5p, mmu-miR-1896, mmu-miR-1927, mmu-miR-1936, mmu-miR-1938,
mmu-miR-1952, mmu-miR-19a-3p, mmu-miR-19b-3p, mmu-miR-201-5p, mmu-miR-207, mmu-miR-22-3p, mmu-miR-223-3p, mmu-miR-224-5p, mmu-miR-24-3p, mmu-miR-26a-5p, mmu-miR-27a-3p, mmu-miR-27a-5p, mmu-miR-27b-3p, mmu-miR-291a-3p, mmu-miR-294-3p, mmu-miR-295-3p, mmu-miR-297a-5p, mmu-miR-29a-3p, mmu-miR-302a-3p, mmu-miR-302b-3p, mmu-miR-302d-3p, mmu-miR-3064-3p, mmu-miR-3074-2-3p, mmu-miR-3074-5p, mmu-miR-3082-5p,
mmu-miR-3089-5p, mmu-miR-3102-5p, mmu-miR-3110-5p, mmu-miR-3112-5p, mmu-miR-329-3p, mmu-miR-339-5p, mmu-miR-340-5p, mmu-miR-342-3p, mmu-miR-343, mmu-miR-344d-3p, mmu-miR-344e-3p, mmu-miR-3470a, mmu-miR-3473c, mmu-miR-3473d, mmu-miR-362-3p, mmu-miR-362-5p, mmu-miR-376c-3p, mmu-miR-377-3p, mmu-miR-410-3p, mmu-miR-431-5p, mmu-miR-466a-5p, mmu-miR-466d-5p, mmu-miR-466e-5p, mmu-miR-466f-3p, mmu-miR-466h-5p,
mmu-miR-466i-3p, mmu-miR-466i-5p, mmu-miR-466j, mmu-miR-466k, mmu-miR-466l-5p, mmu-miR-466m-5p, mmu-miR-466n-5p, mmu-miR-466p-5p, mmu-miR-466q, mmu-miR-467b-5p, mmu-miR-467e-5p, mmu-miR-467f, mmu-miR-467h, mmu-miR-501-5p, mmu-miR-5110, mmu-miR-5125, mmu-miR-5135, mmu-miR-541-5p, mmu-miR-546, mmu-miR-665-3p, mmu-miR-669a-5p, mmu-miR-669c-3p, mmu-miR-669e-5p, mmu-miR-669f-3p, mmu-miR-669f-5p,
mmu-miR-669l-5p, mmu-miR-669m-5p, mmu-miR-669n, mmu-miR-669p-5p, mmu-miR-674-5p, mmu-miR-677-5p, mmu-miR-691, mmu-miR-694, mmu-miR-697, mmu-miR-7001-3p, mmu-miR-706, mmu-miR-712-5p, mmu-miR-758-3p, mmu-miR-7b-5p, mmu-miR-804, mmu-miR-876-5p, mmu-miR-9-5p
